# Thick ascending limb, Kidney

Organism: Homo sapiens
Source: singleCellBase
Tissue: Kidney

Markers, PMID 31784515 (1):
SLC12A1

Papers: Single cell census of Human kidney organoids shows reproducibility and diminished off-target cells after transplantation
